Organism: Xenopus laevis
Source: Alliance of Genome Resources disease annotations
Evidence codes: IEA electronic annotation

Associated genes (2):
- alas2.S (5'-aminolevulinate synthase 2 S homeolog): implicated via orthology, IEA based on ALAS2 (Hsa)
- alas2.L (5'-aminolevulinate synthase 2 L homeolog): implicated via orthology, IEA based on ALAS2 (Hsa)

Disease: sideroblastic anemia 1
A sideoblastic anemia that is characterized by the presence of microcytic hypochromic anemia and iron overload, and has material basis in X-linked inheritance of mutation in the ALAS2 gene that enocdes aminolevulinic acid synthase that catalyzes the first step in heme production.
Identifier: DOID:0060063
Synonyms: ANH1; congenital sideroblastic anaemia; Erythroid 5-Aminolevulinate Synthase Deficiency; Hereditary Iron-Loading Anemia; hereditary sideroblastic anemia; sex-linked hypochromic sideroblastic anemia
Parent terms: is a hypochromic microcytic anemia; is a X-linked recessive disease; is a sideroblastic anemia
